Transcription factor: ZNF639 (zinc finger protein 639)
Species: Homo sapiens
Database: ChEA3, ARCHS4 co-expression library
Content: the 300 genes whose expression follows the factor's most closely across public RNA-seq samples

Co-expressed genes (300):
SLC35E3, CA5A, FAM221A, ZNF556, ZNF506, ZBTB8A, ZBTB8B, GEMIN6, RPS6KA5, TSLIG3C, ZNF793, TMEM192, ZNF554, ZNF850, HERC2P8, HERC2P5, NPFFR1, HCAR1, TLCD2, ZNF713, MPV17L, ZNF891, NMNAT1, AP4S1, ZNF70,
ZNF445, TRIM72, TRIM73, OR7D2, MORN3, LRRC57, TCF23, OPA3, SLC25A16, CCDC122, ZNF169, ZNF431, ACBD7, CNKSR3, PKD1L2, GTF2IRD2, TCEANC2, CYSLTR1, ZNF8, BCAS4, PEX26, ZNF774, OLA1P3, MGAT4C, AGO3,
DAND5, PSPN, ZNF383, ZNF674, ORC4, ATP1A4, PGBD4, XPNPEP3, MCF2L2, METTL21A, METTL2B, C5AR2, RASGRP3, KIR3DX1, ZNF785, NUGGC, CNR2, HELB, ZNF26, MTO1, GABPB2, OPHN1, ZNF716, SH2D3A, MRPS17P1,
NOL9, SLC9A4, RILPL1, ZNF665, C2CD3, XKR9, CEACAM22P, GK5, PCDHGA6, ORC6, WTIP, KPNA5, TMEM266, MSH5, HINFP, PDE12, NUCB1, PCDHA4, ZNF101, FBXO48, SPIRE2, MAPKAPK5, ZBTB25, TMEM212, ABCC9,
ZNF829, SHISA9, CYB5R5, SCAND2P, NEK5, ATP6V0A2, P2RX5-TAX1BP3, AFG2A, WDPCP, SLC36A2, RPP14, TYW5, SKA1, SPRYD4, TFAP4, ZNF283, ZNF562, ZNF320, SPC25, TERB1, ACOT11, TCAF2, HTN1, SLC14A2, MINK1,
TSPAN10, ZNF382, PCDHB1, SLC35A3, AP1M1, ZNF843, TAF8, HNRNPA1P54, DMC1, IZUMO2, ZKSCAN3, KIF6, ZNF490, IDO2, PXMP4, L2HGDH, SCLY, ORAI2, OPRD1, PRR19, OR7E94P, RPL23AP31, CLN3, CFAP69, TBC1D8B,
CATSPERG, EFCAB11, CHAF1B, ADGRD2, GALR1, F2RL3, EBPL, ZNF675, DMAC2L, ELOCP33, GLB1L3, EXOSC6, ZNF844, CCDC125, BNIP3P28, FXNP1, FAM153CP, MPLKIP, PDZD7, TRIM53BP, USP8, UBXN2A, COX18, GOSR1, ZNF557,
PHACTR4, ADAMTSL3, WHAMM, SFXN2, HYKK, DLEU1, MKRN9P, ZDHHC24, FAM227A, ZNF321P, SLC27A5, SLC26A8, MTFMT, CLN5, FUT1, CFAP74, PDE4C, SLC52A1, FAM228B, WFDC1, PCSK7, CATSPERB, ASB3, CCDC169, OLA1P2,
SLC60A2, EFCAB12, CMC2, CICP27, LINC02210, FOXL2NB, SPACA6, TMEM213, ZNF273, PPP5D1P, TMPRSS11BNL, RDH13, ZNF568, CCNB3P1, TOGARAM2, DELEC1, HYPK, RAD51D, RHBG, MED15P9, TMEM105, ZNF726, MANSC1, FAAP24, RAB1B,
NSRP1, PLEKHD1, PDCD6IPP2, FCF1, ZNF264, GRINA, GTF2IP7, RBM22P2, KLHL33, SPATA6L, ZNF37BP, BCL2L15, RIPPLY3, TTC7B, TOR1AIP2, ASPA, ZBTB3, MTND4P30, LY6G5B, RNF125, DAPK2, PCBD2, LYPD5, CA5B, MOGAT3,
LRRC74B, CYP4F8, RNF115, ABHD1, GYG2P1, LRIG2, MAP3K15, ZNF587, TMEM116, RPS6P20, CDKL5, ZNF681, DISP2, ANKLE2, TFE3, NOS1, USHBP1, ZYG11A, PTGR2, PLA2G2C, RNFT2, RPAP2, PLA2G4C, TMEM68, MYLK3,
IFT22, ODF2L, TSSC2, ZNF385C, GTF2H2, CCDC30, CFAP54, KCTD19, SLFN12L, ZNF766, NCMAP, KCNG4, SLC28A2, ZNF99, PTGES3L, ANKS4B, SPINK9, FRMPD1, ZC3H12D, FRK, GVQW1, ABHD18, ZNF765, MED17, ARPIN
